lung-brain developmental disorder
Danio rerio, Alliance of Genome Resources disease annotations

A syndrome characterized by early-onset respiratory distress, chronic hypoxemia, diffuse parenchymal lung abnormalities on chest imaging, and developmental delay, with speech and language development more severely affected, that has material basis in homozygous or compound heterozygous mutations in the TMEM63B gene on chromosome 6p21.

Identifier: DOID:0070804
Synonyms: LBDD
Parent terms: is a autosomal recessive disease; is a syndrome; is a lung disease; is a Developmental Disabilities
Evidence codes: IEA electronic annotation

Associated genes (2):
- tmem63ba (transmembrane protein 63Ba): implicated via orthology, IEA based on TMEM63B (Hsa)
- tmem63bb (transmembrane protein 63Bb): implicated via orthology, IEA based on TMEM63B (Hsa)
